# BARX1 (BARX homeobox 1)

Organism: Homo sapiens
Source: ChEA3 tissue library, lymphatic
Content: genes co-expressed with the factor in samples of this tissue

Co-expressed genes (300):
IGKV1OR10-1 C2orf66 CBLN4 IGHV3OR15-7 HAS1 AQP7P4 CALB2 LEP IGHV3-65 AQP7P5 PLIN4 IGHV1-45 ADAMTS4 TRARG1 GFPT2 AQP7 HEYL CRISPLD2 CD248 SLC7A10 CILP2 PLIN1 RP11-407P15.2 RP11-812E19.14 TNMD
PLAAT5 STEAP4 AVPR1A TWIST2 LIPE IGHV1-68 TIMP4 OSR1 RP11-295P22.2 CTSLP8 SPRY1 FAM43B IGKV1OR9-1 LPL ECRG4 PENK HAS2 RP11-116B13.1 MEDAG PRRT4 AC009286.1 MAT2A SNAI1 NR4A3 ARC
ASPNAT ERRFI1 C11orf96 SFRP2 RP11-339F13.2 TREHP1 HDC NGFR IGHV1OR15-4 RP11-361C13.1 CCDC80 SEMA3G CILP SLC19A2 URAD GPD1 ABL1 NWD2 ADAMTS15 SLC19A3 COL6A1 C16orf89 C1QTNF1 PNPLA2 PRICKLE2
SPATA25 GYG2 HEPN1 PRKAR2B THRSP SPSB1 IGHV3-63 HTRA3 IGHV3-49 XIRP1 HSPB7 KCNE4 CBARP PCOLCE2 PHLDB1 CIDEA COL6A2 AOC3 IGHV1-24 CHST3 DRD1 IGHV3OR16-15 IGKV2OR2-1 RDH10 KRTAP21-1
INHBB MMP19 ITIH5 DPH1 IGKV1-13 TLNRD1 SLIT3 GABRE ATP1B3 MAP3K6 NR4A1 ITGA7 TMEM132C LMNA MYC THBS4 FBLN2 MAPK10 BOC COL5A3 IGLV3-30 FSTL1 SCN4B GPAM ACVR1C
ANO3 C3orf36 RP11-132M7.2 SLC16A2 F13A1 IGKV1D-35 AQP1 FSTL3 CH507-42P11.8 RARA IGKV3D-25 IGHV3OR16-9 ADAMTSL2 RDH5 ADAMTS8 ADRA2A NPR1 DEPP1 CXCL14 UAP1 RPL36P2 SERPINE2 ID4 RP11-19N8.3 NUMBL
CIDEC IGHV3-20 THY1 RP11-232D9.2 USP2 ANGPT1 FOSL2 TRIB1 GHR UGDH VEGFC NLGN2 AC103563.2 MT1A RFX2 CRYAB RCAN1 KCNIP2 VASN EMP1 VEGFA C1R IGF2 ADAMTS1 SMIM3
BDKRB2 UBTFL6 PPP1R1A C1QTNF4 CEP170B GLP2R SMOC2 FOXF1 ADAMTSL4 AQP7P2 CLCF1 ZFAND5 IGHV2OR16-5 RP4-607J2.1 FHL1 CH17-60O17.7 EGR3 SOCS3 CCDC3 NFASC RAB3C WNT11 SVEP1 SIK2 AC005730.2
AQP7P1 PLAGL1 CD300LG NFATC4 PI16 RBPMS2 IGFBP5 OR2B11 CNOT12 IGHV3-43 PDGFRB IGKV2-28 TP53INP2 IGFBP4 SCGB1C2 RP5-874C20.6 EBF2 OTX2P1 PLTP RP11-19N8.2 FGF18 LMCD1 ACKR1 IGKV1-33 MAP2K3
SYNPO FOSL1 ELL2 MRC2 AC073465.1 NEURL1B SH3PXD2B ADAMTS16 ACACB C11orf91 PMEPA1 SOD3 ARHGEF15 PODN LCN6 IGHV1-14 RP11-368J22.2 ELN RPL39P FP325317.1 SORBS1 CPXM1 ASPH IGHV3-6 PFKFB1
IGHV1-69 IGKV1D-37 RETSAT LRRC10B ISLR RP11-426L16.10 LRP3 AP000445.1 ADM ADIPOR2 JAM2 COL5A1 PPT2 DOT1L AL513122.1 GASK1A TOB2 NFIX C1S MRAP AC132008.1 EGR1 NCS1 A2M ERICH4
NEURL2 SRPX KLHL26 SLC39A14 MYOCD SOX17 LUM RP11-597M17.2 HS6ST1 KLHL40 SSTR1 FBXO31 IGLV5-48 C17orf58 SRF AEBP1 NNAT DKK2 HRC IGKV1OR22-1 MATN4 RHOQ CYGB TLN2 GEM
